Curated Gene Ontology annotations of one organism
Evidence codes: ISS sequence or structural similarity

host cell cytoplasm (cellular component, GO:0030430)
- P22055 (Genome polyprotein): located in, ISS

host cell nucleus (cellular component, GO:0042025)
- P22055: located in, ISS

ribonucleoside triphosphate phosphatase activity (molecular function, GO:0017111)
- P22055: enables, ISS

positive stranded viral RNA replication (biological process, GO:0039690)
- P22055: involved in, ISS

symbiont-mediated activation of host autophagy (biological process, GO:0039520)
- P22055: involved in, ISS

symbiont-mediated suppression of host mRNA export from nucleus (biological process, GO:0039522)
- P22055: involved in, ISS

symbiont-mediated suppression of host translation initiation (biological process, GO:0039606)
- P22055: involved in, ISS

Organism: Human coxsackievirus A21 Coe
